Organism: Xenopus laevis
Source: Gene Ontology annotations
Aspect: biological process
Evidence codes: IEA electronic annotation

Genes annotated directly (1):
- extl2.L (exostosin-like glycosyltransferase 2 L homeolog): acts upstream of or within, IEA

GO term: UDP-N-acetylgalactosamine metabolic process
The chemical reactions and pathways involving UDP-N-acetylgalactosamine, a substance composed of N-acetylgalactosamine, a common structural unit of oligosaccharides, in glycosidic linkage with uridine diphosphate.
Identifier: GO:0019276
Synonyms: UDP-N-acetylgalactosamine metabolism
Parent terms: is a amino sugar metabolic process; is a nucleotide-sugar metabolic process
